# PD242710

Organism: Homo sapiens
Source: Probes & Drugs

Targets (5):
- TSHR (thyroid stimulating hormone receptor): biochemical pActivity 4.4
- ALOX15 (arachidonate 15-lipoxygenase): biochemical pActivity 5.4
- PFF0160C: biochemical pActivity 6.07
- DHOD: biochemical pActivity 6.07
- MAPK1 (mitogen-activated protein kinase 1): biochemical pActivity 4.5
